microRNA set: Bckdha
Species: Mus musculus
Database: miEAA, miRTarBase mature

microRNAs (1):
- mmu-miR-124-3p
